microRNA set: Eicosanoid Synthesis
Species: Mus musculus
Database: miEAA, miRPathDB WikiPathways mature

microRNAs (1):
- mmu-miR-181b-1-3p
